Organism: Homo sapiens
Source: Harmonizome dataset Reactome Pathways 2014
Set type: pathway

Genes (40):
BDP1 BRF1 BRF2 CRCP GTF3A GTF3C1 GTF3C2 GTF3C3 GTF3C4 GTF3C5 NFIA NFIB NFIC NFIX POLR1C POLR1D POLR2E POLR2F POLR2H POLR2K POLR2L POLR3A POLR3B POLR3C POLR3D
POLR3E POLR3F POLR3G POLR3GL POLR3H POLR3K POU2F1 SNAPC1 SNAPC2 SNAPC3 SNAPC4 SNAPC5 SSB TBP ZNF143

Set: RNA Polymerase III Abortive And Retractive Initiation
Link: http://www.reactome.org/PathwayBrowser/#/R-HSA-749476
